Organism: Homo sapiens
Source: Enrichr library Elsevier Pathway Collection
Set type: genes taking part in a curated pathway
Resource: http://www.transgene.ru/disease-pathways/

Genes (17):
- SUN1 (Sad1 and UNC84 domain containing 1)
- SYNE1 (spectrin repeat containing nuclear envelope protein 1)
- TMPO (thymopoietin)
- RCE1 (Ras converting CAAX endopeptidase 1)
- BANF1 (barrier to autointegration nuclear assembly factor 1)
- HDAC1 (histone deacetylase 1)
- ZMPSTE24 (zinc metallopeptidase STE24)
- EMD (emerin)
- PGGT1B (protein geranylgeranyltransferase type I subunit beta)
- HDAC2 (histone deacetylase 2)
- ICMT (isoprenylcysteine carboxyl methyltransferase)
- SREBF1 (sterol regulatory element binding transcription factor 1)
- SIRT6 (sirtuin 6)
- PARP1 (poly(ADP-ribose) polymerase 1)
- PRKCQ (protein kinase C theta)
- LMNA (lamin A/C)
- MIR141 (microRNA 141)

Set: Hutchinson-Gilford Progeria Syndrome
